# G protein-coupled receptor dimeric complex

Organism: Canis lupus familiaris
Source: Gene Ontology annotations
Aspect: cellular component
Evidence codes: IEA electronic annotation

A protein complex that contains two G protein-coupled receptors.

Genes annotated directly (3):
- TAS1R2 (taste 1 receptor member 2): part of, IEA
- GRM1 (glutamate metabotropic receptor 1): part of, IEA
- TAS1R3 (taste 1 receptor member 3): part of, IEA

Further genes annotated to more specific terms (3):
GPR156, GABBR1, GABBR2

Identifier: GO:0038037
Synonyms: G-protein coupled receptor dimer; G-protein coupled receptor dimeric complex; GPCR dimer
Parent terms: is a G protein-coupled receptor complex
Child terms with annotated genes: G protein-coupled receptor homodimeric complex (1); G protein-coupled receptor heterodimeric complex (3)
